Organism: Mus musculus
Source: TransmiR v3, ChIP-seq

Level 1: binding at a predicted promoter (5):
- mmu-mir-8105
- mmu-mir-5103
- mmu-mir-101c
- mmu-mir-760
- mmu-mir-6236

Transcription factor: Ezh1 (enhancer of zeste 1 polycomb repressive complex 2 subunit)
